Organism: Homo sapiens
Source: DSigDB
Evidence: PubChem bioassay activity

Targets (1):
- KCNH2 (potassium voltage-gated channel subfamily H member 2)

Compound: Buclizine
